Cell type: AT1 cells, Lung
Species: Homo sapiens
Database: singleCellBase
Papers: Proliferating SPP1/MERTK-expressing macrophages in idiopathic pulmonary fibrosis | Single-cell analysis reveals bronchoalveolar epithelial dysfunction in COVID-19 patients
Tissue: Lung

Markers, PMID 31221805 (1):
- AGER (advanced glycosylation end-product specific receptor)

Markers, PMID 32671793 (2):
- EMP2 (epithelial membrane protein 2)
- AGER (advanced glycosylation end-product specific receptor)
